Organism: Rattus norvegicus
Source: Alliance of Genome Resources disease annotations
Evidence codes: IEA electronic annotation

Associated genes (2):
- Hnf4a (hepatocyte nuclear factor 4, alpha): implicated via orthology, IEA based on HNF4A (Hsa), Hnf4 (Dme), Hnf4a (Mmu)
- Hnf4g (hepatocyte nuclear factor 4, gamma): implicated via orthology, IEA based on Hnf4 (Dme)

Disease: maturity-onset diabetes of the young type 1
A maturity-onset diabetes of the young that has material basis in mutation in the HNF4A gene on chromosome 20.
Identifier: DOID:0111099
Synonyms: Diabetes Mellitus Type 2; Mild Juvenile Diabetes Mellitus; MODY1; MODY, Type 1
Parent terms: is a maturity-onset diabetes of the young
